# insulin resistance

Organism: Homo sapiens
Source: Harmonizome dataset HPO Gene-Disease Associations
Set type: phenotype
Association: gene-phenotype associations by mapping disease genes to disease phenotypes
Measurement: association by data aggregation

Increased resistance towards insulin, that is, diminished effectiveness of insulin in reducing blood glucose levels. (Human Phenotype Ontology, HP_0000855)

Genes (26):
ABCC8, AGPAT2, AKT2, ALMS1, BSCL2, CAV1, CAVIN1, FOS, GCK, HMGA1, HNF1B, HNF4A, HSD11B1, INSR, KCNJ11, LIPE, LMNA, LMNB2, PAX4, PDX1, PIK3R1, POLD1, PPARG, PPP1R3A, ZFP57,
ZMPSTE24

Link: http://compbio.charite.de/hpoweb/showterm?id=HP:0000855
